Decreased Tumor Latency MP:0010308
Mus musculus, Enrichr library MGI Mammalian Phenotype Level 4 2024

Set type: genes associated with a phenotype
Resource: http://www.informatics.jax.org/

Genes (20):
- Rasal2 (RAS protein activator like 2)
- Pcsk6 (proprotein convertase subtilisin/kexin type 6)
- Ifng (interferon gamma)
- Prf1 (perforin 1 (pore forming protein))
- MIR203A
- Trp53 (transformation related protein 53)
- Foxo3 (forkhead box O3)
- Ercc2 (excision repair cross-complementing rodent repair deficiency, complementation group 2)
- THUMPD3-AS1
- Mcm3 (minichromosome maintenance complex component 3)
- Bub1b (BUB1B, mitotic checkpoint serine/threonine kinase)
- Nbn (nibrin)
- Aldh2 (aldehyde dehydrogenase 2, mitochondrial)
- Ranbp2 (RAN binding protein 2)
- Klf10 (Kruppel-like transcription factor 10)
- Bub1 (BUB1, mitotic checkpoint serine/threonine kinase)
- Brca2 (breast cancer 2, early onset)
- Egr1 (early growth response 1)
- Clspn (claspin)
- Lox (lysyl oxidase)
